heart (part 3 of 3)
Sus scrofa, TISSUES (Jensen lab), experiments channel; confidence from 1 to 5

1: A hollow muscular organ of vertebrate animals that by its rhythmic contraction acts as a force pump maintaining the circulation of the blood. 2: A structure in an invertebrate animal functionally analogous to the vertebrate heart.

Identifier: BTO:0000562
Parent terms: part of cardiovascular system
Child terms with annotated genes: heart ventricle (6068); atrium (6108)
Aspect: BrendaTissueOBO
Further genes annotated only to more specific terms: 403

Genes annotated directly: confidence 2, Aarhus | confidence 0, Array, continued:
BCAM, BCAP31, BCCIP, BCL7B, BLMH, BLOC1S6, BOK, BOLA1, BUD23, C19orf12, C1H15orf61, C6orf62, CAPRIN1, CARD19, CCDC12, CD2BP2, CDC123, CDK11, CELF1, CHN1, CIBAR1, CMAS, COL15A1, COMMD3, COPS9,
CPT2, CRELD1, CRLS1, CUL4B, CUL5, CYB5R3, DAP3, DDO, DDRGK1, DIPK1B, DNAJC19, DNAJC7, DNPEP, DUSP26, DVL1, DYNC1I2, ECHDC3, EGLN2, EID1, EIF2AK1, EIF3M, EIF4E2, ELMOD3, EMILIN2, ENSA,
ETHE1, F1SMF9_PIG, FAABTP, FAM149B1, FASTK, FBXW8, FDPS, FECH, FITM1, FLAD1, FN3K, FOLH1B, FXYD2, GAA, GALK1, GARS1, GASK1B, GGACT, GKAP1, GLRX3, GOLGA2, GON7, GPT, GRHPR, GRIA1,
GSTO1, GTF3C6, HAND1, HEXIM1, HMCES, HMGN3, HSF1, HSPB3, ID1, IER3, IER3IP1, IKBKG, IL11RA, IL17RC, ILF3, IMP3, INSYN1, IRX3, ISCA2, JPT1, KYAT1, LAMP1, LETM1, LIN7B, LITAF,
LIX1, LLPH, LMNA, LNP1, LOC100153925, LOC100520401, LOC100522080, LOC100522130, LOC100524737, LOC100624149, LSM3, LYRM1, MAFK, MAGIX, MAT2B, MCAM, MED4, MED7, METRNL, MIGA2, MIPEP, MLX, MORN2, MRPL20, MRPL22,
MRPL24, MRPL28, MRPS25, MRPS28, MRPS31, MRPS34, MRPS7, MSRB2, MTCP1, MVP, MYBBP1A, MYH14, MYLIP, MZT1, NDUFAF4, NDUFB3, NECTIN2, NENF, NFIL3, NKIRAS1, NKX2-5, NME2, NPLOC4, NPPA, NR1H2,
NRG4, NSUN2, NT5C1A, NTMT1, NUDCD3, OAZ2, OSBPL5, OXNAD1, PCP4L1, PDIA2, PDZD11, PFDN5, PFDN6, PKDCC, PLAAT1, PLAAT3, PLGRKT, PNPLA8, PPME1, PPP1R14C, PPP1R1A, PPP1R3G, PPP5C, PRDX4, PRMT7,
PRSS23, PSMA5, PSMC2, PSMC6, PSMD14, PSMG4, PTGES3, PTGR2, PTOV1, PTRH2, RAB20, RABL6, RAF1, RAI2, RANBP3, RANGRF, RARS1, RBM42, RENBP, RFC5, RFTN1, RILP, RNASEH1, RNASEK, RNF135,
RPL27A, RPL3, RPL35, RPP25L, RPS19, RPS23, RTF2, RWDD1, S100A10, SARNP, SCAF1, SCAND1, SCCPDH, SDHD, SDR39U1, SEC11C, SEC61B, SELENOK, SELENOT, SEPTIN9, SERTAD1, SF3B6, SLC25A20, SLC25A34, SLC35F5,
SLPI, SMARCD3, SMIM15, SMS, SNRNP27, SNRPD3, SNRPE, SNTA1, SPCS1, SPR, SSR4, SSRP1, SSU72, STK25, STOML2, STX12, SUGCT, SUGT1, TACC2, TAF11, TBC1D1, TBCE, TCEAL1, TERF2IP, TESC,
TEX2, THYN1, TIMM10B, TMED5, TMEM126B, TMEM143, TMEM98, TMUB2, TOMM40, TOMM40L, TPRG1L, TRAPPC13, TSPO, TSR2, TSR3, TST, TSTD3, TTLL12, TXNDC17, TXNL4A, UBE2B, UBE2V1, ULK2, URM1, USP47,
USP5, VTI1B, WBP2, WDR77, WIPI1, WRNIP1, XDH, YKT6, ZBTB18, ZNF277, ZNF32, ZNF428, ZNG1

Genes annotated directly: confidence 0, Aarhus; Array (598):
A0A5G2QE41_PIG, A0A5G2QIM0_PIG, ABCA3, ABCC5, ABCG1, ABHD3, ABI2, ACER2, ACTG2, ADA, ADAMTS15, ADAP2, ADARB1, ADPRM, AFG2B, AGPAT4, AHSG, ALG6, ALKBH2, ANGPT2, ANKRD28, ANKRD42, ANKRD49, ANKS3, ANKS6,
ANXA8, APAF1, APH1B, APLF, APLP1, ARHGAP28, ARHGAP45, ARHGEF1, ARHGEF28, ARHGEF7, ARID4A, ARL6, ASB3, ASB7, ASPH, ASTE1, ATG4C, ATP10D, ATP6V1G2, ATXN7L1, AVPR2, AZIN2, BAG4, BANP, BARD1,
BAZ1A, BCDIN3D, BCL11A, BCORL1, BICD2, BICRA, BIN3, BLOC1S5, BLTP1, BNIP1, C12orf29, C15H2orf69, C15orf39, C16orf58, C1QTNF3, C1QTNF7, C2CD2, C2CD2L, C2CD3, C4orf46, C5orf34, C9orf72, CA2, CACNB3, CAMK2N1,
CAPN5, CAPRIN2, CARS2, CATSPER2, CCDC14, CCDC66, CCDC88A, CCN5, CCNJ, CD3E, CD48, CDH18, CDK2, CDKN3, CEACAM16, CEBPA, CECR2, CENPC, CEP104, CEP41, CEP43, CEP97, CFAP97, CFP, CGNL1,
CHDH, CHMP4C, CHRD, CIDEA, CITED4, CLCN6, CLIP2, CLIP3, CLMP, CNIH3, CNKSR2, CNST, COL12A1, COMMD8, CP, CPSF4, CRPPA, CSGALNACT1, CSPP1, CSRNP1, CUL7, CWC22, CX3CR1, CXCL9, CXCR4,
CYB561, CYP2D6, CYP4V2, CYREN, DARS2, DCUN1D4, DDN, DDX10, DDX31, DDX52, DDX55, DENND2A, DENND3, DGKE, DHCR7, DLL4, DNAL1, DNM1, DOCK3, DOCK4, DOCK5, DOCK7, DOLPP1, DONSON, DSTYK,
DTWD1, DTX4, DUSP15, DUSP2, DZIP1, DZIP1L, DZIP3, EEIG2, EIF2AK3, ELAC1, ELAPOR2, EMILIN3, EML3, EML4, ENPP2, ENTREP3, EPG5, EPHA2, EPHB4, ERCC6L2, ERO1B, ESM1, ETV1, EXD2, EXOC3L1,
FAM114A1, FAM217B, FAM234B, FANCE, FARP1, FBXL6, FBXO4, FBXO48, FERMT1, FGG, FGR, FJX1, FLRT2, FLVCR1, FNDC4, FNTB, FSCN1, G2E3, GAB3, GABPB1, GABRB1, GCC2, GDAP2, GFAP, GGH,
GGT7, GMCL1, GPAM, GPATCH1, GPATCH2, GPR108, GPR153, GPR176, GRIN2A, GRIP2, GRK4, GRK7, GSS, GTF2H2C, GTF3A, GTPBP4, GXYLT2, HAUS5, HBM, HCLS1, HEATR6, HES6, HHIPL1, HIVEP1, HMBS,
HOXB3, HS2ST1, HSPBAP1, HYAL1, IFT88, IGFALS, IGSF8, IKBIP, IL15, IL16, IL18BP, IL2RG, ILKAP, INPP5B, INPP5D, INTS14, INTS2, INTS6L, ISM1, ITFG2, ITGA11, ITPKC, JARID2, KATNIP, KBTBD7,
KCND3, KCTD11, KCTD7, KDM6B, KIF18B, KIF21A, KLHDC8A, KLHL5, KPNA5, KRT10, L3MBTL2, LAMC2, LAMC3, LDLRAD3, LDLRAD4, LGI4, LHX6, LIMD2, LIMK2, LINS1, LNX2, LOC100515551, LOC100515643, LOC100516039, LOC110255360,
LOC641352, LOX, LPCAT2, LRP2BP, LRP3, LRP8, LRRC7, LRRK2, LSM11, LYN, MAD2L1, MAGI1, MAMDC4, MAN1A1, MAP3K8, MAP7D3, MCM8, MEDAG, METTL24, METTL25, METTL25B, MFAP3L, MGAT3, MGAT4A, MICU3,
MIS18BP1, MLLT3, MMRN1, MOV10, MPLKIP, MRE11, MSANTD2, MSI1, MSX1, MT1A, MTF2, MTHFD2, MYC, MYO19, MYO6, N4BP2, N4BP3, NCAPD2, NCCRP1, NCKAP1L, NCKIPSD, NEDD4, NEIL1, NFATC2IP, NHERF1,
NIPSNAP1, NLE1, NOC3L, NOS2, NPAT, NR4A2, NRIP2, NSL1, NSUN5, NTN4, NUDT14, NUP107, NUP42, OBI1, ODAD4, ODF2L, OGFOD2, OGG1, OIP5, OPLAH, ORC3, ORC5, P2RX7, P2RY12, PAPOLG,
PAQR6, PARP12, PCGF1, PCYOX1L, PDCD7, PDIA5, PDIK1L, PDSS1, PENK, PEX6, PGAP3, PGAP6, PGM2, PHF8, PIAS3, PIM1, PITPNM3, PKN3, PLA1A, PLAC8, PLAU, PLAUR, PLD2, PLEKHG3, PLLP,
PLPP6, PML, PNP, PNPLA4, POGLUT1, POLI, POU6F1, PPEF1, PPFIBP2, PPL, PPP2R2C, PRDM16, PRKAR2B, PRKCG, PRKDC, PROCR, PTCH1, PTGFR, PTPRJ, R3HCC1L, RAB27A, RAB3D, RAD52, RAD54L2, RAD9B,
RALGPS1, RBM19, RBM41, REL, RELCH, RELL1, REST, REV1, RGS7, RIPK3, RIPPLY1, RLF, RNF144B, RNF152, RNF180, RPF2, RUBCNL, RUFY3, RWDD2A, S100A14, SALL2, SCAMP5, SCN1B, SCO2, SDCCAG8,
SDSL, SEC22A, SEMA3B, SEMA6A, SERAC1, SERPINB8, SFXN3, SGK3, SGO2, SGTB, SHPRH, SIPA1L1, SLC12A9, SLC17A5, SLC25A16, SLC25A17, SLC25A27, SLC25A32, SLC26A6, SLC27A3, SLC35B3, SLC35D1, SLC35E2, SLC35F1, SLC36A1,
SLC39A8, SLC45A2, SLC45A4, SLC47A2, SLC49A3, SLC52A3, SLC60A2, SLC6A4, SLC7A2, SLC9A9, SLCO2B1, SLFNL1, SMUG1, SMURF1, SNX25, SNX7, SPATA6L, SPG11, SPHK1, SPINT2, SPRTN, SPRY4, STAB1, STARD10, STC1,
STEAP4, STK10, STK17A, STMN2, STXBP5, SVEP1, SYDE2, SYNJ1, SYT17, TAF10, TAF1B, TAF1C, TAF4B, TAF6L, TAMALIN, TATDN2, TBC1D12, TBC1D2B, TBC1D32, TBPL1, TBX18, TBX4, TDG, TDRKH, TESK2,
TEX10, TEX9, TFEB, THAP9, THEMIS2, THG1L, THOC6, THSD1, TJAP1, TMEM131L, TMEM154, TMEM158, TMEM268, TMEM39A, TMEM40, TMEM41A, TMEM44, TMEM51, TMEM52, TMEM54, TMEM62, TMOD2, TOMM34, TOR4A, TPK1,
TRAF3, TRAF3IP2, TRIM21, TRIM25, TRIM35, TRIT1, TRMT13, TSPO2, TTBK2, TTC5, TTR, TTYH2, TUSC1, TWF1, TXNRD3, UBA6, UCP2, UFSP2, UNC13D, UPB1, URB2, USP6NL, USPL1, UTP20, UTP25,
VANGL1, VEGFC, VPS13A, VRK1, VRK3, WDCP, WDR19, WDR3, WDR31, WDR37, WDR75, WDR76, WDR89, WNT5B, XPR1, XYLT1, ZBTB2, ZBTB35, ZC3H12C, ZFAND2A, ZFP1, ZFP30, ZKSCAN8, ZMAT3, ZMAT5,
ZNF175, ZNF18, ZNF202, ZNF213, ZNF217, ZNF23, ZNF276, ZNF335, ZNF385A, ZNF438, ZNF449, ZNF45, ZNF451, ZNF48, ZNF572, ZNF583, ZNF613, ZNF641, ZNF662, ZNF671, ZNF674, ZNF703, ZSCAN26

Genes annotated directly: confidence 2, Aarhus; Array (554):
PLPP3, GAB1, EWSR1, COL6A2, ANXA11, IDS, MICU2, RNF146, YWHAG, ZFP36L1, PFN2, CCSER2, LYPLA1, LOC100624650, ACTR1A, FERMT2, MORF4L1, UBA1, DLST, COPS3, MLEC, DERL1, MEF2A, CXCL12, PCDH7,
CD164, DYNLL1, MCL1, ZNF207, RBMX, YWHAQ, NID1, ZYX, EIF3K, XIRP2, PDE4B, KCNIP2, FAXC, BGN, YWHAH, CCNH, LAMA4, EGLN1, DCAF6, SSPN, ATP1B1, HSPB6, MSN, PAPOLA, LGMN,
C1orf21, MMADHC, YWHAZ, RPS6, ST3GAL3, P2RX5, CALM1, HIBADH, A0A286ZUD7_PIG, NMT1, PAFAH1B1, NNT, COX6A1, VPS29, PABPN1, ZNF106, EIF4H, CCND2, HMGN4, RILPL1, SLA-DMA, PABPC1, NUDT7, HSP90B1, IPO5,
TRAK2, USP13, TJP1, LOC100519675, CHCHD3, UBAP2, FHL2, PPP1CB, PDLIM5, SOD1, RAD23B, GHITM, CAVIN2, PPP1R2, GTF2A2, HLA-DRA, MACF1, CYC1, PBX2, SLC8A1, ADCY6, SORBS1, LOC102165761, OXCT1, PEX19,
PCBP2, RAB7A, KCNE1, DTNA, ZMAT2, IDH3A, AHNAK, DPM1, WDR82, PPFIBP1, MEA1, FBXO40, DDX17, SLC29A1, RBPMS2, IVD, LOC100624648, BMPR2, SLA-DRB1, MAVS, TNS1, KARS1, SYNPO2L, ACTR1B, PTP4A1,
ARAF, F1SF13_PIG, RTN3, PTGER3, ACTA2, PARM1, FYCO1, LAPTM4B, CUL1, CTSB, ILK, MIEN1, MYADM, CALU, EIF5A, SNU13, EEF1B2, GPAT4, NDUFV3, ADHFE1, TMED10, PDE4D, SGCD, CLIC4, HIGD2A,
RNF11, UNC45B, FH, NFIB, ADGRE5, UQCC2, ATG4A, ACTG1, EIF2A, IDH3G, TSLIG3A, ZFAND3, PPP1CC, SEMA3C, MBNL1, ACADSB, SELENOF, ESD, SLC41A1, TEAD1, FXR1, CDH13, PSMB4, CMYA5, RAB10,
SLC6A8, CITED2, FXYD6, ARF1, DUSP1, UQCRFS1, EIF3L, CAPZB, ACTR2, GLRX5, PSMA4, HSD17B10, SRPRA, ABCB7, HNRNPA1, TUBA4A, PKIG, GNAI1, EIF4EBP2, PRKAR1A, TAX1BP1, A0A5G2QCF0_PIG, CPEB4, TSC22D3, EPAS1,
NUCKS1, HCCS, CORIN, KLHDC3, PRRC2A, MICAL2, NFE2L2, KRTCAP2, H3-3A, HSP90AB1, MFAP5, KCNJ3, PRELP, SLCO3A1, SRSF1, NEXN, PCYOX1, ATF4, DDR1, MRPL49, PRNP, ABRA, ACADVL, PCBP1, A0A5G2QKX6_PIG,
PLD3, PLP2, RAB5A, NELFCD, B2M, PLA2G7, NHERF2, PPM1B, PPP2CB, RGS5, EGLN3, UQCRC2, GATA6, DYNLL2, PPM1A, USP25, MTARC2, RETREG1, MYL12A, ECI2, FLOT1, PNRC1, PPIF, TMEM141, ACADL,
SF3B1, SLC2A3, SSR2, ARPC1A, SPCS2, ZBTB16, AGL, MAPK1, WSB2, FUBP1, ISG12(A), CTSC, ANK3, TXNIP, MMP2, MGLL, ITGA5, SVIL, SGCA, EPRS1, MED28, SLA-DQA, ANTXR2, HBB, NIBAN1,
KCNJ8, PCMTD1, CTNNB1, ECE2, SON, LAPTM4A, SERINC1, NCEH1, IGFBP5, HNRNPF, FITM2, GSK3B, PSENEN, MYH11, FBLN5, KCMF1, ANXA5, CPNE3, HTRA1, ETFDH, IGBP1, TRAK1, SLK, SELENOP, GYS1,
SLC25A11, TRDN, RHOQ, POPDC1, TOMM22, SUMO2, RDX, HHATL, APEX1, SLA-11, NUDT3, GNAI2, SUCLA2, TMED2, BCL7C, SLC16A1, COPG1, EDNRA, PDCD6IP, SLAIN2, PSMB6, DLAT, MRPL17, IVNS1ABP, MLIP,
DSP, DYNLRB1, SCARB2, MRPS10, LY6G5B, NRP1, MORF4L2, THRA, SLC39A14, DCN, NCAM1, VCL, PECAM1, HUWE1, COQ8A, PDIA3, ADGRF5, FCGRT, ABHD16A, TGFBR2, SYNJ2BP, PPP3CB, DYNLT1, ARL6IP5, PRPF8,
MAX, TUBB, EIF4G1, LOC100517166, PRDX1, SAT1, CLIP1, BNIP3, IDH3B, CST3, IGF1R, NR4A3, RNF10, LGALSL, LARP1, DNAJA4, CCNY, ALPK2, USP7, ATN1, MGP, UBE2L3, EXOC2, PSAP, TMEM59,
CUL3, TMEM9B, HSPB8, TIMP2, PLPP1, R3HDM2, TRAPPC6B, ADD3, DPY30, ANXA2, APLP2, WASHC5, OXA1L, LRRC28, RHOB, YAP1, GRK3, B3GALT2, TXLNB, SLC35B4, VDAC3, SF3A1, PLS3, STARD7, UBE2H,
TMEM47, G3BP1, NMRK2, HSPA5, SLC25A12, CD47, SRRM2, CACNA2D1, PGM5, PPP1R12B, RBM39, HECTD1, DYRK1A, CRAT, RPL36AL, FBXO32, ACTN4, ARPC2, CAP2, JTB, RBM24, TBX20, ROMO1, A0A5G2QK97_PIG, WNK1,
MEF2D, ATP6V0E1, RRAGA, IMMT, OLA1, IL6ST, TP53INP2, LAMB2, STAU2, TXNDC15, AGPAT1, A2M, TMEM182, MSRB3, VAPB, EPHX1, ST6GALNAC2, DDX6, YIPF3, MRPL39, NFS1, RRAS, TM6SF1, SERPINB2, AIDA,
AIFM1, TSPAN3, DNAJB5, CETN2, PRKAR2A, TRIM63, NDUFA9, CSNK2A1, PRKAG1, FOXK2, CDK18, ACSS1, ECH1, TUBG2, ARCN1, ACSL1, PGRMC2, FLNC, VEGFA, ATAD1, ACY1, RNF4, ITM2C, COPA, COL1A2,
MSL3, ETS1, CLIC5, HNRNPL, MAPRE2, DPYSL2, OPTN, CDC42, AKAP13, POPDC3, ARHGAP35, DECR1, SAP18, GLUL, BPNT2, DAD1, ILRUN, SERBP1, HSPD1, CSDE1, SMIM11, VLDLR, DPP4, NDUFB6, KIF5B,
NFE2L1, PPM1E, TIMP3, PPP2R1A, PODXL, HNRNPUL1, SMAD4, AGT, GYG1, RND3, COL3A1, ADIPOR2, BCLAF1, NDUFB8, PICALM, KLHL24, SYNPO2, LRRC2, TRIM55, NPTN, VCP, CCNI, TFRC, ASB15, PRKAA2,
SLA-2, BCAT2, TCAF1, RMND5A, RCAN2, HNRNPK, BRD2, HSPG2, DAZAP2, SRF, ACSS3, AAK1, STRN, GLG1, BAG3, BTBD1, PRKAB2, MYL1, ACTR10, USP9X, ACAA2, SDCBP, DPT, ABCC9, NBR1,
EIF4G3, KLHL31, EXOSC7, EIF3H

Genes annotated directly: confidence 0, Aarhus | confidence 1, Array (424):
HPGD, TMED8, EDRF1, TACC1, ATP2B3, SBNO2, PTBP3, LOC100153205, DRAM2, HCFC2, PTPRS, MX1, RTN4R, PHETA1, IRAK3, PLTP, PPWD1, LRBA, LOC100517129, ANKRD13C, PRKD1, PTPRC, MINPP1, CIITA, PPP2R1B,
RSPRY1, USP37, EPS8, CDAN1, ATXN3, FAM135A, ADAMTS2, SMARCAD1, LOC100525350, SLC8B1, FAP, PLCB1, FGD1, EPHA4, ZNF423, ZNF398, ITGB2, RPAP2, LHFPL1, ARHGAP42, TTC28, THSD7A, SCN7A, SEMA6D, AGO2,
NME7, CASK, ACVR2B, SLC30A5, TTC13, HEPACAM2, MPHOSPH9, ABCA9, CD83, CILK1, TMEM231, VPS13B, SQOR, RAI14, C20orf194, DCHS1, SLC30A6, CCL5, PRXL2C, VASH2, TNFAIP3, STIM1, BMP4, SHISAL1, GFRA1,
EGFL8, GLB1L, FBP1, PARP14, SQLE, SOX13, TARBP1, IGSF3, SIGIRR, AFG2A, TMEM255A, LRIG2, MAGI3, RABIF, GNG2, K7GKB8_PIG, AP5Z1, POLR3A, DNMBP, GLYCTK, PTPN13, ZMYND8, INTS9, TMTC3, CDK7,
ZDHHC17, ROR1, NIF3L1, GRAMD1B, AOC1, SLC4A4, TCF7L2, FGD5, ANKRD16, GAP43, AURKA, DDR2, C11orf52, NIN, STARD3, ADAM22, C8orf37, RGS16, ZBTB39, PAFAH2, MYOF, GALK2, FRRS1, TMEFF2, PARP11,
MBTD1, MAP3K2, POLH, ANAPC1, VSIG10, TMTC2, PIGN, C2, MAP3K1, FAM13A, GANC, C14H12orf43, ZEB2, BICRAL, NT5E, PREX2, TMEM260, CFTR, TRIM33, FCF1, CSRP2, PALM2AKAP2, ZNF362, DAAM2, ZFP14,
HPS3, MFNG, ADAMTS20, CILP, C7orf25, MID1, SMARCC1, FICD, SLC44A5, DCAF17, STK17B, WLS, RBAK, GAK, ZC3HAV1, ZNF292, ZCCHC7, CENPI, XRN1, ASCC2, GLIS3, CPPED1, SMAD9, SLA2, TYSND1,
ZNF618, ANOS1-2, DGKH, MAPKBP1, FRMD4A, ZNRF3, ITPR2, WSCD1, SP4, CSDC2, RIC1, PELI2, SLC60A1, CD109, PTAR1, PHACTR3, UGGT1, TBC1D5, TBCK, PCDH19, MTHFD2L, TTPAL, SULF1, PHLPP1, RBM48,
SYBU, SNX29, PRR14L, ZNF142, RASGEF1A, PHC3, RNFT2, MMP16, FBXL19, MROH1, ENPP4, PPARG, NDST2, SYNE2, CNTLN, ESCO1, NBEAL1, LOC100154179, NFKB1, VASH1, WT1, DENND1A, RNF224, ACKR2, SOBP,
SRBD1, SH3BP2, FBXO6, BAIAP2L2, ARHGAP36, TMEM68, RECQL5, FAM102A, CBFA2T2, PRKG1, GPSM3, RGS4, ZNF280C, CHST2, TSKU, TLE4, PDE5A, TTC31, DTNB, KIRREL1, RIPOR1, CIART, TNNI1, FOXN2, SHQ1,
ZNF70, CSPG4, NBEAL2, RIF1, ZNF565, INTS12, CRAMP1, NUP205, UBTD2, AHI1, SCARF2, HERC4, NOVA2, CYFIP2, DOK1, HACE1, NUP85, NCS1, EBF2, F1RJS7_PIG, HECTD2, ALMS1, NXN, LZTS1, SLC30A4,
C1QTNF6, HDAC6, ATP8A1, MATN4, WDR4, ATP6V0A2, HSPA12A, CDK20, SMO, LIPE, ZBTB6, PLXNA1, DUSP12, CHIC2, SH3PXD2B, MBOAT2, LOC100513346, XPO5, MTHFSD, CH25H, ALAS2, ELF4, CHD6, NKRF, TMCC3,
CD4, STK24, NT5DC1, PPT1, PLEKHA5, ADAMTS12, SLC41A3, LOC100514282, PIP4P1, DENND6A, SGPP1, ARHGEF3, ATP23, ZNF827, KREMEN1, PLEC, DPY19L3, TBC1D10A, DCTD, MANEA, ANKFY1, SMARCD1, SPNS2, CEP295, DMTF1,
CORO2B, CHRDL1, RICTOR, GSTA4, RPP40, RFX7, CCDC82, MFSD8, NOL11, IQCE, RIGI, AP5S1, CENATAC, SESTD1, IRAK2, RET, SSH3, SRGAP2, TLCD3A, TAL1, GPER1, SZT2, SNX30, YIPF1, ADAMTS6,
CHST3, BDH2, COBLL1, NKTR, OSMR, ZNF606, HIPK4, ATAD2B, PAN2, PIGA, MADD, FAM168A, CAB39L, FKBP10, PPIL4, NRM, K7GSB8_PIG, RUFY2, S1PR3, MYSM1, MAMLD1, RBL1, LYST, ADAMTSL3, USP32,
SENP5, HMBOX1, DOP1A, INVS, TOR3A, NRF1, FRMD6, LOC106506400, CUX2, CD86, CSF2RB, CBL, DHX37, MEGF9, SLC35E4, TLR4, ING2, LRRC40, INO80, PPP1R16B, ATP2A3, DHX35, GUCY1A1, SLC30A7, SETDB2,
EDC3, TRANK1, ALOX5, CELSR1, MFAP2, F1S0K0_PIG, CWF19L1, VAC14, NR2C1, BASP1, CCSAP, USF3, ATP7A, HHEX, BCLAF3, PLAG1, OGFRL1, TRUB1, CMKLR1, MBNL3, MAN1A2, FRS2, BACE2, CCDC88C

Genes annotated directly: confidence 3, Aarhus | confidence 2, Array (86):
- A0A287ATV8_PIG
- ACO2 (aconitase 2)
- ACOT13 (acyl-CoA thioesterase 13)
- ATP5F1A (ATP synthase F1 subunit alpha)
- ATP5MC3 (ATP synthase membrane subunit c locus 3)
- ATP5PB (ATP synthase peripheral stalk-membrane subunit b)
- ATP5PO (ATP synthase peripheral stalk subunit OSCP)
- C2orf88
- CAMK2D (calcium/calmodulin dependent protein kinase II delta)
- CASQ2 (calsequestrin 2)
- CCK (cholecystokinin)
- CCNG1 (cyclin G1)
- CD36 (CD36 molecule)
- CDH2 (cadherin 2)
- CLU (clusterin)
- COQ9 (coenzyme Q9)
- COX4I1 (cytochrome c oxidase subunit 4I1)
- COX5A (cytochrome c oxidase subunit 5A)
- COX5B (cytochrome c oxidase subunit 5B)
- COX6B1 (cytochrome c oxidase subunit 6B1)
- COX7C (cytochrome c oxidase subunit 7C)
- CRYAB (crystallin alpha B)
- DES (desmin)
- DHRS4 (dehydrogenase/reductase 4)
- EIF1 (eukaryotic translation initiation factor 1)
- ENO3 (enolase 3)
- ETFA (electron transfer flavoprotein subunit alpha)
- FTL (ferritin light chain)
- FXYD7 (FXYD domain containing ion transport regulator 7)
- GOT1 (glutamic-oxaloacetic transaminase 1)
- GPX4 (glutathione peroxidase 4)
- HADH (hydroxyacyl-CoA dehydrogenase)
- HADHA (hydroxyacyl-CoA dehydrogenase trifunctional multienzyme complex subunit alpha)
- HADHB (hydroxyacyl-CoA dehydrogenase trifunctional multienzyme complex subunit beta)
- HSP90AA1 (heat shock protein 90 alpha family class A member 1)
- IGFBP7 (insulin like growth factor binding protein 7)
- ITM2B (integral membrane protein 2B)
- LMO4-2
- LMOD2 (leiomodin 2)
- LRRC39 (leucine rich repeat containing 39)
- MRPS21 (mitochondrial ribosomal protein S21)
- MYL2 (myosin light chain 2)
- MYL9 (myosin light chain 9)
- MYOM1 (myomesin 1)
- MYOM2 (myomesin 2)
- NDUFA12 (NADH:ubiquinone oxidoreductase subunit A12)
- NDUFAB1 (NADH:ubiquinone oxidoreductase subunit AB1)
- NDUFB2 (NADH:ubiquinone oxidoreductase subunit B2)
- NDUFS2 (NADH:ubiquinone oxidoreductase core subunit S2)
- NDUFS4 (NADH:ubiquinone oxidoreductase subunit S4)
- NDUFV2 (NADH:ubiquinone oxidoreductase core subunit V2)
- OGDH (oxoglutarate dehydrogenase)
- PGAM1 (phosphoglycerate mutase 1)
- PGAM2 (phosphoglycerate mutase 2)
- PKIA (cAMP-dependent protein kinase inhibitor alpha)
- PPP1R3C (protein phosphatase 1 regulatory subunit 3C)
- RAMP1 (receptor activity modifying protein 1)
- RPL10A (ribosomal protein L10a)
- RPL19 (ribosomal protein L19)
- RPL34 (ribosomal protein L34)
- RPL4 (ribosomal protein L4)
- RPL5 (ribosomal protein L5)
- RPL6 (ribosomal protein L6)
- RPL8 (ribosomal protein L8)
- RPS12 (ribosomal protein S12)
- RPS24 (ribosomal protein S24)
- RPS4X (ribosomal protein S4 X-linked)
- RPS5 (ribosomal protein S5)
- RPS9 (ribosomal protein S9)
- SLC25A3 (solute carrier family 25 member 3)
- SRL (sarcalumenin)
- STRADB (STE20 related adaptor beta)
- SUCLG1 (succinate-CoA ligase GDP/ADP-forming subunit alpha)
- TCAP (titin-cap)
- TECRL (trans-2,3-enoyl-CoA reductase like)
- TMSB10 (thymosin beta 10)
- TMSB4X (thymosin beta 4 X-linked)
- TNNI3 (troponin I3, cardiac type)
- TNNT2 (troponin T2, cardiac type)
- TPI1 (triosephosphate isomerase 1)
- TPM1 (tropomyosin 1)
- TSPAN12 (tetraspanin 12)
- UBB (ubiquitin B)
- UQCR10 (ubiquinol-cytochrome c reductase, complex III subunit X)
- UQCRC1 (ubiquinol-cytochrome c reductase core protein 1)
- YBX3 (Y-box binding protein 3)

Genes annotated directly: confidence 2, Aarhus (414):
PTPMT1, G3BP2, EIF3G, BORCS7, RPS15, HMGB2, TAF7, CCDC9B, HSPA4, OTUB1, PACSIN3, PAIP1, SF3B2, APLN, RELA, IMMP1L, MFF, MYOT, NRTN, GADD45GIP1, TMEM205, CALR, PRKACA, RPS17, MTX2,
COPE, UBC, CAT, SLC25A46, NDUFA11, CDK2AP2, CLTB, LDHA, VEGFB, RNASEH2C, BTBD2, PITHD1, TIMM17B, PSMC3, TCEAL8, RNF19B, SDHC, MARCHF2, FOLR1, A0A286ZMY0_PIG, NFIA, PCNP, MRPL42, MCCC1, RPL27,
LOC100521680, RNF128, C19orf47, ZNF768, NFU1, CA4, TMED9, MAT2A, SLC27A1, SAMD4A, LOC100523526, POMGNT1, KGD4, IPO7, TPRKB, RAD23A, F1SHL4_PIG, TSG101, DEAF1, CHTOP, SYNRG, MAPRE3, SAFB, RAP1A, RPIA,
PET100, TECR, NSA2, DRAP1, CALM3, GRPEL2, ZFAND6, MEF2C, AKAP6, SUMO3, C9orf78, CAPNS1, VAT1, SIRT2, TMX2, CD151, RPS13, KLHL41, ATG4D, CASTOR2, RABGAP1, CCDC85B, ILF2, TRMT1L, INSR,
PRKCSH, FARS2, EIF2S2, KHSRP, MRPL44, CSNK1A1, RAB28, MRPS9, PMVK, MRPL16, UBE2E2, ABCD3, LRP5, PDHX, A4GALT, POLR2E, CRY2, GDI1, MKNK2, ACSF3, PTS, PRDX2, MICOS10, CIRSR, MAOB,
PHC2, SMIM5, SDHAF2, RSU1, RPS21, VPS51, STRAP, PFDN1, F1SB89_PIG, F1SRB7_PIG, ITGAE, OBSCN, SNX21, SART1, HNRNPM, PAIP2, MRPS33, SEPTIN8, MDP1, FAM50A, CFD, CCND1, CDC37, ELAVL1, GTPBP8,
NQO1, WDR83OS, RTN4, FBL, MRPL40, PAM, SNAPIN, GRPEL1, LOC100739087, SMIM13, HDHD5, VAMP8, POLR2I, MISP3, HNRNPA3, PAM16, CYSTM1, PSMD4, PQBP1, RNF14, TRAPPC5, TMED1, UBAP1, PPP1R14B, NAP1L4,
DNAJC11, HTATSF1, POLR2K, B3GAT3, ELOF1, MTCH2, MRPL11, MACROH2A1, PRDX6, F1RTU6_PIG, DNM2, RPN2, PPIP5K2, SEC61G, CLPP, SEC13, CISD2, KLC1, CACYBP, HNRNPR, HDGFL2, UQCC3, FOSL2, SNX12, HTATIP2,
F1SQI2_PIG, C6orf136, NFIX, ISCU, NAXD, MGST2, UBE2I, SQSTM1, ABHD17A, HABP2, PPP1CA, UBQLN1, MRPL4, C2H11orf58, LOC100737981, VPS26B, GET3, CCS, EIF4G2, PALLD, RPS3A, TIMM8A, ISOC1, C5H12orf57, DMD,
MAP4, SNRNP25, SMIM26, FAM32A, RAB3A, MGAT4B, FKBP2, AIP, CAPN1, COL1A1, MAPKAP1, RPL29, GLRX, ESRRA, CHCHD1, YIF1A, CACNA1C, SLC44A2, KAT2B, DNAJB1, RAB9B, MGAT1, A0A5G2R9C4_PIG, PROB1, LOC100624590,
EIF1AX, RPL18, CS, CEBPZOS, LSMEM1, MUL1, F1RWB7_PIG, DUT, A0A287BKE9_PIG, BLOC1S4, CDV3, NPM1, MBD3, RPL18A, PPP1R13B, TPP1, CRYBG3, PSMA2, SYS1, LMAN2, LHFPL6, TRIM37, ACOT6, F1S2I6_PIG, CFAP298,
FKBP9, KPNA1, HNRNPUL2, LOC100156657, HMGN2, NHP2, MATR3, MT3, TRIR, PDLIM1, SMYD3, RHOC, PPP2CA, MAP2K2, HNRNPH2, KIF13A, PTPRM, F1SLI2_PIG, FKBP8, SIRT3, CHID1, MIDN, BUD31, STK38L, NFKBIB,
MACROD1, DHPS, SGTA, MYO1C, OSBP, PSMA1, ATP5PF, C18orf21, LOC100624559, RAB11B, LOC100525027, LARGE1, COX19, PSMD13, H2BC5, ART3, PDHB, CSRP1, HIKESHI, RD3L, LAP3, MYZAP, SPTBN1, MRPL30, REEP5,
TAF1D, ECM2, COX8A, PRDX5, MAP3K5, CCDC124, HTD2, CWC15, AK3, TMEM258, DDB1, TPM4, BCAR1, GTF2F1, RHOG, PINK1, RPL30, FGF1, ACBD6, LOC100514912, MYPN, MRPL15, REX1BD, ALDH7A1, TEN1,
LTAP1, NDUFS3, A0A286ZTM7_PIG, SLC35A4, RBM3, CANX, TIMM44, MGAT2, LSM7, C16orf91, EMC7, PSMG3, TUBA1A, ECSIT, TMED7, DNAJB6, TBCA, ZNHIT6, MRPL55, SNRNP70, LOC100157391, A0A287BMT3_PIG, LDHD, SAR1B, HOMER1,
HNRNPA0, KLHL30, TALDO1, HAGH, CD82, ELOC, BTF3, UBXN6, A0A286ZNZ8_PIG, LRRC4B, SNRPF, NDUFA2, SERPING1, MRPL54, C2H1orf35, MICOS13, GNS, GNA11, NR2F6, EHD2, GDE1, KXD1, TOMM70, TRAPPC3, LACTB,
STK11, CES1, ETF1, STMN1, HSPA9, PPA2, PDRG1, THUMPD1, CTNNA1, KCNJ5, PTPA, DSTN, DBI, PODN

Genes annotated directly: confidence 2, Array (76):
- A0A287B6B5_PIG
- AKR1A1 (aldo-keto reductase family 1 member A1)
- ATP5MF (ATP synthase membrane subunit f)
- C1QB (complement C1q B chain)
- CAPN2 (calpain 2)
- CEP85 (centrosomal protein 85)
- CNGB1 (cyclic nucleotide gated channel subunit beta 1)
- CPT1B (carnitine palmitoyltransferase 1B)
- CSTB (cystatin B)
- DAG1 (dystroglycan 1)
- DCTN4 (dynactin subunit 4)
- DDIT3 (DNA damage inducible transcript 3)
- DIMT1 (DIM1 rRNA methyltransferase and ribosome maturation factor)
- DISP1 (dispatched RND transporter family member 1)
- DOC2A (double C2 domain alpha)
- EIF5 (eukaryotic translation initiation factor 5)
- EIF6 (eukaryotic translation initiation factor 6)
- ELOVL5 (ELOVL fatty acid elongase 5)
- ENTPD6 (ectonucleoside triphosphate diphosphohydrolase 6)
- F1RHI4_PIG
- GGN (gametogenetin)
- GSC2 (goosecoid homeobox 2)
- HACD2 (3-hydroxyacyl-CoA dehydratase 2)
- ITGB1BP2 (integrin subunit beta 1 binding protein 2)
- ITPA (inosine triphosphatase)
- KCNJ2 (potassium inwardly rectifying channel subfamily J member 2)
- KLF12 (KLF transcription factor 12)
- LAMTOR5 (late endosomal/lysosomal adaptor, MAPK and MTOR activator 5)
- LOC100154071
- LOC100158121-2
- LOC100515554 (olfactory receptor 12D1-like)
- LOC102164863 (keratin, high-sulfur matrix protein, B2D)
- MAB21L3 (mab-21 like 3)
- MEAF6 (MYST/Esa1 associated factor 6)
- MGA (MAX dimerization protein MGA)
- MIR328 (microRNA mir-328)
- MIR574 (microRNA mir-574)
- NICN1 (nicolin 1, tubulin polyglutamylase complex subunit)
- PERP (p53 apoptosis effector related to PMP22)
- PHYH (phytanoyl-CoA 2-hydroxylase)
- PNISR (PNN interacting serine and arginine rich protein)
- PNRC2 (proline rich nuclear receptor coactivator 2)
- POLR2F (RNA polymerase II, I and III subunit F)
- PPARGC1A (PPARG coactivator 1 alpha)
- PRIMA1 (proline rich membrane anchor 1)
- PSMB1 (proteasome 20S subunit beta 1)
- PTMA (prothymosin alpha)
- PYGB (glycogen phosphorylase B)
- RACK1 (receptor for activated C kinase 1)
- RALGAPA1 (Ral GTPase activating protein catalytic subunit alpha 1)
- RB1CC1 (RB1 inducible coiled-coil 1)
- RHBDD2 (rhomboid domain containing 2)
- RPSA (ribosomal protein SA)
- SETBP1 (SET binding protein 1)
- SLC25A35 (solute carrier family 25 member 35)
- SLC40A1 (solute carrier family 40 member 1)
- SLC4A3 (solute carrier family 4 member 3)
- SLIRP (SRA stem-loop interacting RNA binding protein)
- SMPX (small muscle protein X-linked)
- ssc-miR-150
- ssc-miR-181d-5p
- ssc-miR-202-5p
- SURF4 (surfeit 4)
- THRAP3 (thyroid hormone receptor associated protein 3)
- TMBIM6 (transmembrane BAX inhibitor motif containing 6)
- TMEM45A (transmembrane protein 45A)
- TNFRSF1B (TNF receptor superfamily member 1B)
- TRIP12 (thyroid hormone receptor interactor 12)
- UBL5 (ubiquitin like 5)
- USP22 (ubiquitin specific peptidase 22)
- VDAC2 (voltage dependent anion channel 2)
- VEZF1 (vascular endothelial zinc finger 1)
- ZAR1 (zygote arrest 1)
- ZBTB17 (zinc finger and BTB domain containing 17)
- ZCCHC24 (zinc finger CCHC-type containing 24)
- ZNF644 (zinc finger protein 644)

Genes annotated directly: confidence 3, Aarhus; Array (35):
NACA, F1STV2_PIG, IDH2, APP, PKM, ATP1A1, ACTC1, ATP5F1B, PDHA1, ACTA1, GPI, GAPDH, ANKRD1, NEBL, EEF1A1, MYL3, GNAS, SLC25A4, ATP5IF1, ACTN2, TNNC1, COX7A1, TPM2, MYH7, MDH1,
SPARC, FHL1, SDHB, LDHB, LDB3, RPS3, MDH2, PTDSS1, MYOZ2, ATP5MC1

Genes annotated directly: confidence 1, Aarhus | confidence 2, Array (215):
ATAT1, AMOTL1, FRY, JOSD1, UBA3, RAPH1, DIP2C, TCF4, ATF6B, RC3H2, GATAD2B, THBS1, THRB, NUFIP2, VSIG4, IDE, NAV1, PRRC2C, ENPP1, ECM1, IFRD1, RNF150, CTSH, ENTREP1, NRAS,
JAZF1, F11R, RAE1, PDE8A, EBF1, UBD, ANK2, PPP4R3B, EI24, HIP1, ETV6, GYPC, FEM1B, I3LBH4_PIG, ACOX1, CDC73, SERTAD2, ARL6IP6, MITF, EMSY, PHF20L1, ATXN1, TEK, MTSS2, HSD17B4,
ATF6, TUT4, ERP44, FLT1, PPIL2, RUBCN, ADNP, SLMAP, SYNGR1, EXOC4, FRYL, UTRN, CFLAR, SUZ12, PRRG1, ARRDC4, JMJD1C, ESRRG, SMARCA5, DCP1A, MKLN1, ATP11B, ATF7IP, CLDND1, RALGAPB,
UBR4, NSD3, PTPN4, KIFBP, TMC7, ERC1, TAB2, SLC25A5, STAT3, CYBRD1, NCOA6, ANTXR1, CCDC6, FAR2, CCDC25, TBL1XR1, DDOST, PPT2, ABHD2, AIMP1, HIPK1, MAPK1IP1L, RNF38, DLG5, C5orf51,
TAF9B, TM9SF3, LOC100127131, FBXO21, LPCAT3, CACNB2, RC3H1, TAOK1, MEX3C, BNIP3L, TSC22D1, DAB2, UBAP2L, SRI, BIRC6, CCAR1, LOC100739719, PBX1, DCAF7, SEL1L, FNDC3B, RCSD1, SLC38A2, ANKRD17, MED13L,
FOXN3, CLOCK, GANAB, GNA13, THSD4, POLDIP3, LGALS8, FOXO3, LAMA2-2, BRAF, SOS2, OTUD5, MPZL1, TTC7B, LGALS9, DEGS1, RPRD2, NF1, INHA, ARHGAP5, MLLT10, GET4, USP24, MAOA, TMEM144,
FBN1, SLA-6, KMT2E, SH2B3, NCOA1, LIX1L, CRIM1, COL5A1, TRIOBP, SEMA5A, CNOT1, HIF1A, PAK2, ATXN2, CDC45, GOSR1, ARVCF, ARFGEF2, MED13, EXOC1, TSN, PRDM2, CORO6, SLC30A9, IRAG1,
IGF1, FN1, PRCP, TP53INP1, KIDINS220, PLCB4, ERGIC2, CACUL1, FYN, PCK1, CDIPT, SLC49A4, CHP1, CDS2, ARHGEF12, PPP1R12A, WBP11, CCNT2, CNIH4, LMO7, PIK3C3, GLT8D1, KALRN, QDPR, FZD4,
POLR2M, GRIA3, EMC4, ATP13A3, TNKS2, MED6, LENG8, KMT2A, CEBPZ, GPCPD1, PIAS1, AP3M1, NISCH, EMP2, PXK

Genes annotated directly: confidence 2, Aarhus | confidence 3, Array (29):
GOT2, VIM, HSD17B8, FKBP1A, CAV1, LUM, POPDC2, ABLIM1, ACTB, FHOD3, JAK1, YWHAB, SPARCL1, OBSL1, DDX39B, COL6A3, LAMC1, CFL1, LAMP2, QKI, LOC100737768, SMYD1, PGK1, RYR2, SORBS2,
BAG6, PDE3A, GJA1, HSPA8

Genes annotated directly: confidence 0, Aarhus | confidence 2, Array (30):
AGER, ALG11, ARHGEF9, ARID2, BAZ2B, CHPF2, CREB5, DBNDD2, DIAPH2, EBF3, ERBB4, FBXL20, GABARAP, HIF1AN, INO80D, KIT, LCLAT1, LOC100621389-5, MTCL2, ODF2, PIK3R1, SCD5, SLC2A4, SLC31A1, TET2,
TLR3, UBN2, YEATS2, ZBTB20, ZNF652

Genes annotated directly: confidence 3, Aarhus | confidence 1, Array (50):
- A0A287AW63_PIG
- A0A287B4H3_PIG
- A0A5G2QBT0_PIG
- A0A5G2RNA6_PIG
- ATP5F1E (ATP synthase F1 subunit epsilon)
- ATP5ME (ATP synthase membrane subunit e)
- ATP5MK (ATP synthase membrane subunit k)
- BOLA3 (bolA family member 3)
- BRK1 (BRICK1 subunit of SCAR/WAVE actin nucleating complex)
- CD63 (CD63 molecule)
- CDK2AP1 (cyclin dependent kinase 2 associated protein 1)
- CHCHD10 (coiled-coil-helix-coiled-coil-helix domain containing 10)
- COX17 (cytochrome c oxidase copper chaperone COX17)
- COX7A2 (cytochrome c oxidase subunit 7A2)
- DHRS7C (dehydrogenase/reductase 7C)
- ECHS1 (enoyl-CoA hydratase, short chain 1)
- EEF2 (eukaryotic translation elongation factor 2)
- ELOB (elongin B)
- F1RNZ2_PIG
- FKBP3 (FKBP prolyl isomerase 3)
- HRC (histidine rich calcium binding protein)
- HSPE1 (heat shock protein family E (Hsp10) member 1)
- LGALS1 (galectin 1)
- LOC100524873
- LOC102164667
- NDUFA3 (NADH:ubiquinone oxidoreductase subunit A3)
- NDUFA8 (NADH:ubiquinone oxidoreductase subunit A8)
- NDUFB1 (NADH:ubiquinone oxidoreductase subunit B1)
- NDUFB9 (NADH:ubiquinone oxidoreductase subunit B9)
- NDUFS5 (NADH:ubiquinone oxidoreductase subunit S5)
- NDUFS6 (NADH:ubiquinone oxidoreductase subunit S6)
- NDUFS7 (NADH:ubiquinone oxidoreductase core subunit S7)
- NEDD8 (NEDD8 ubiquitin like modifier)
- POLDIP2 (DNA polymerase delta interacting protein 2)
- RPL13A (ribosomal protein L13a)
- RPL24 (ribosomal protein L24)
- RPL39 (ribosomal protein L39)
- RPLP1 (ribosomal protein lateral stalk subunit P1)
- RPS18 (ribosomal protein S18)
- RPS25 (ribosomal protein S25)
- RPS27 (ribosomal protein S27)
- RPS7 (ribosomal protein S7)
- RPS8 (ribosomal protein S8)
- SH3BGR (SH3 domain binding glutamate rich protein)
- SOD2 (superoxide dismutase 2)
- TOMM7 (translocase of outer mitochondrial membrane 7)
- TPT1 (tumor protein, translationally-controlled 1)
- VDAC1 (voltage dependent anion channel 1)
- YBX1 (Y-box binding protein 1)
- ZNF706 (zinc finger protein 706)

Genes annotated directly: confidence 3, Aarhus | confidence 0, Array (10):
- CYCS (cytochrome c, somatic)
- FTH1 (ferritin heavy chain 1)
- NDUFA1 (NADH:ubiquinone oxidoreductase subunit A1)
- PFKM (phosphofructokinase, muscle)
- RPL10L (ribosomal protein L10 like)
- RPL17-C18orf32
- RPL22 (ribosomal protein L22)
- RPL38 (ribosomal protein L38)
- RPS11 (ribosomal protein S11)
- RPS27A (ribosomal protein S27a)

Genes annotated directly: confidence 3, Array (23):
A0A287AG00_PIG, ATP5MC2, ATP6, ATP8, BSG, CKM, COL6A1, COX1, COX2, COX3, CYTB, IGF2, MUC13, ND1, ND2, ND3, ND4, ND4L, ND5, NRAP, SDHA, ssc-miR-10a-5p, ssc-miR-499-5p

Genes annotated directly: confidence 3, Aarhus (41):
- ATP5F1D (ATP synthase F1 subunit delta)
- CAST (calpastatin)
- CKMT2 (creatine kinase, mitochondrial 2)
- COX6A2 (cytochrome c oxidase subunit 6A2)
- COX7B (cytochrome c oxidase subunit 7B)
- COXFA4 (cytochrome c oxidase associated subunit FA4)
- CSRP3 (cysteine and glycine rich protein 3)
- EEF1G (eukaryotic translation elongation factor 1 gamma)
- F1SMQ1_PIG
- FAM162A (family with sequence similarity 162 member A)
- FAU (FAU ubiquitin like and ribosomal protein S30 fusion)
- GATD3 (glutamine amidotransferase class 1 domain containing 3)
- I3LTW5_PIG
- LDHB-2
- LOC100519366 (cytochrome c oxidase subunit 6B1 pseudogene)
- LOC100524239
- LOC100621287
- LOC100623742 (small ribosomal subunit protein eS19 pseudogene)
- LOC102163533 (proteasome maturation protein)
- MYBPC3 (myosin binding protein C3)
- NDUFA13 (NADH:ubiquinone oxidoreductase subunit A13)
- NDUFB7 (NADH:ubiquinone oxidoreductase subunit B7)
- NDUFV1 (NADH:ubiquinone oxidoreductase core subunit V1)
- OAZ1 (ornithine decarboxylase antizyme 1)
- PYGM (glycogen phosphorylase, muscle associated)
- RPL11 (ribosomal protein L11)
- RPL13 (ribosomal protein L13)
- RPL23A (ribosomal protein L23a)
- RPL26 (ribosomal protein L26)
- RPL31 (ribosomal protein L31)
- RPL37A (ribosomal protein L37a)
- RPLP2 (ribosomal protein lateral stalk subunit P2)
- RPS16 (ribosomal protein S16)
- RPS20 (ribosomal protein S20)
- RPS28 (ribosomal protein S28)
- RPS29 (ribosomal protein S29)
- S100A1 (S100 calcium binding protein A1)
- SERF2 (small EDRK-rich factor 2)
- SMIM7 (small integral membrane protein 7)
- UQCRQ (ubiquinol-cytochrome c reductase complex III subunit VII)
- Z4YP56_PIG
